# cell migration involved in mesendoderm migration (GO:0090134)

Organism: Mus musculus
Source: miEAA, GO Annotations indirect mature

microRNAs (1):
mmu-miR-124-5p
